Organism: Danio rerio
Source: FishEnrichr library Phenotype GeneRIF
Set type: genes linked to the term through PubMed papers that mention both

Genes (10):
- pax2a (paired box 2a)
- nkx2.4b (NK2 homeobox 4b)
- hand2 (heart and neural crest derivatives expressed 2)
- nos2b (nitric oxide synthase 2b, inducible)
- wwtr1 (WW domain containing transcription regulator 1)
- fgf8a (fibroblast growth factor 8a)
- jag1a (jagged canonical Notch ligand 1a)
- hhex (hematopoietically expressed homeobox)
- gcm2 (GCM transcription factor 2)
- bcl2l1 (BCL2 like 1)

Gene list: thyroid primordium
